NONHSAG014653
Homo sapiens, miEAA, NPInter mature

microRNAs (2):
hsa-miR-22-3p, hsa-miR-141-3p
